Organism: Mus musculus
Source: miEAA, miRTarBase mature

microRNAs (3):
- mmu-miR-34b-5p
- mmu-miR-340-5p
- mmu-miR-136-5p

microRNA set: Mmgt1
